Organism: Homo sapiens
Source: Enrichr library Rummagene kinases
Set type: gene sets mined from supplementary tables of open-access papers
Resource: https://rummagene.com/

Genes (129):
AASDHPPT, ABCA13, ABCB1, ABCB9, ABCG1, ABCG2, ABHD14A, AHSP, AK2, ALCAM, ANP32A, ANP32CP, APOLD1, ARHGAP6, ARRDC4, AVP, BANK1, C8orf44-SGK3, CADM1, CAT, CD2, CD247, CD3D, CD3G, CD48,
CD5, CD7, CDC20B, CDK1, CLU, CTSG, DACH1, EBF1, EIF5A, EIF5AL1, ELF4, EMB, ENPP2, EPB42, FBXO3, FCMR, FCN1, FCN2, FCRL1, FCRL2, FERMT2, FHIP2A, FPR1, FTH1, G3BP2,
GASK1B, HES7, HGF, HOXA5, HP, HPR, IGFBP7, IRAG2, ITGA4, ITGB3, ITGB4, ITK, ITLN1, ITLN2, KIT, KRT18, KRT23, KYNU, LGALS2, LGALS9, LGALS9B, LGALS9C, LTB, LTF, LYZ,
MCTP1, MKI67, MN1, MPO, MS4A6A, MS4A6E, MST1R, MYCT1, MYO16, NCOR2, NHERF2, NPR3, PCNA, PF4, PF4V1, PIEZO2, PILRB, PITX1, PKIB, PLPP3, PPIL6, PPP1R16B, PRSS1, PRSS2, PRSS3,
PRSS3P2, PRSS57, PSMD6, PTPRO, RBPMS, RPP25, RPS8, RRAGD, RRM2, RUNX3, S100A9, SGK3, SLC4A1, SLC6A8, SLC7A7, SMC1A, SNRPN, SNURF, SPIB, SRPK3, TBC1D8, TGM2, TMEM158, TSPAN32, USP10,
USP7, VCAN, ZIC1, ZMAT3

Gene set: PMC5550424-41467 2017 212 MOESM4 ESM.xlsx-Hematlas-Genesets-AURKB AURKB
Study: PMC5550424
